APITOLISIB
Homo sapiens, Harmonizome dataset DGIdb Drug Targets 2026

Link: https://dgidb.org/results?searchType=drug&searchTerms=APITOLISIB
Set type: drug
Association: protein-drug associations by data aggregation and curation
Measurement: association by data aggregation

Genes (22):
- BAP1 (BRCA1 associated deubiquitinase 1)
- MAP3K9 (mitogen-activated protein kinase kinase kinase 9)
- PBRM1 (polybromo 1)
- FGR (FGR proto-oncogene, Src family tyrosine kinase)
- VHL (von Hippel-Lindau tumor suppressor)
- PIK3C2G (phosphatidylinositol-4-phosphate 3-kinase catalytic subunit type 2 gamma)
- PIK3C2B (phosphatidylinositol-4-phosphate 3-kinase catalytic subunit type 2 beta)
- PIK3R3 (phosphoinositide-3-kinase regulatory subunit 3)
- PIK3R4 (phosphoinositide-3-kinase regulatory subunit 4)
- PIK3R5 (phosphoinositide-3-kinase regulatory subunit 5)
- PIK3R6 (phosphoinositide-3-kinase regulatory subunit 6)
- PIK3C2A (phosphatidylinositol-4-phosphate 3-kinase catalytic subunit type 2 alpha)
- PIK3R2 (phosphoinositide-3-kinase regulatory subunit 2)
- PIK3R1 (phosphoinositide-3-kinase regulatory subunit 1)
- PIK3C3 (phosphatidylinositol 3-kinase catalytic subunit type 3)
- PIK3CD (phosphatidylinositol-4,5-bisphosphate 3-kinase catalytic subunit delta)
- PIK3CB (phosphatidylinositol-4,5-bisphosphate 3-kinase catalytic subunit beta)
- MTOR (mechanistic target of rapamycin kinase)
- PIK3CG (phosphatidylinositol-4,5-bisphosphate 3-kinase catalytic subunit gamma)
- PIK3CA (phosphatidylinositol-4,5-bisphosphate 3-kinase catalytic subunit alpha)
- SYK (spleen associated tyrosine kinase)
- PTEN (phosphatase and tensin homolog)
